mal de Meleda
Mus musculus, Alliance of Genome Resources disease annotations

A palmoplantar keratosis characterized by autosomal recessive inheritance of symmetric palmoplantar hyperkeratosis that progressively extends to the dorsal surfaces of hands and feet and ichthyotic changes elsewhere that has material basis in homozygous mutation in the SLURP1 gene on chromosome 8q24.

Identifier: DOID:0060862
Synonyms: ACROERYTHROKERATODERMA; hereditary palmoplantar keratoderma, Gamborg-Nielsen type; keratosis palmoplantaris transgrediens of Siemens; MDM; Meleda disease; palmoplantar keratoderma, Gamborg-Nielsen type
Parent terms: is a autosomal recessive disease; is a palmoplantar keratosis
Evidence codes: IEA electronic annotation; TAS traceable author statement

Associated genes (1):
- Slurp1 (secreted Ly6/Plaur domain containing 1): implicated, TAS (Slurp1<tm1Lex>) PMID:24499735; TAS (Slurp1<tm1.1Sgy>) PMID:24499735 | implicated via orthology, IEA based on SLURP1 (Hsa)
